Organism: Homo sapiens
Source: Enrichr library Rummagene signatures
Set type: gene sets mined from supplementary tables of open-access papers
Resource: https://rummagene.com/

Labelled up (1715):
ELAVL4, FAM20B, MYADM, B4GALT1, CLCF1, RAB6C, CAMP, MUC3A, PC, PDAP1, MAGEA12, CSNK1E, PRPF19, KRTCAP2, CCNI, ODR4, TUSC3, CDYL, SLC10A3, ORMDL2, CES2, MARK3, SCN8A, UBE2D3, CDKN1A,
SLC13A2, PDLIM7, SORBS3, ETF1, HMGA1, GJB6, TMEM167B, SLC35B1, TMEM50A, CCT7, DUSP7, KLF13, HSF1, FSCN1, XPO6, UBR4, NIPA2, ARVCF, CORO1C, EIF6, SCAMP3, FOXS1, EIF5AL1, USP7, PDLIM5,
ST18, PNPLA5, RNASEH1, ETS2, PHLDA3, INPP1, S100A6, PBDC1, LCE3B, MMP28, PDXK, KLF5, TNC, UBA1, BMP2K, TNFRSF25, ARF4, PTGS1, AKIRIN2, SSR3, HMGCS1, ANXA5, CASP5, CDC42, APP,
DENND2C, SENP3, SRRM2, SHMT2, PIP4K2C, ARHGEF4, SEMA3C, TRPV5, G2E3, ZNF335, TMBIM6, RAPGEF1, GNL2, SEC24D, TMEM259, ACO2, CAMSAP2, FARSA, KRT6A, RAB43, MRPL52, MAP1B, CARMIL1, TMEM45B, IL20,
LYAR, NOG, SIAE, SPAG7, PBX4, ERGIC3, ARFGAP1, MGLL, KCNJ14, NRP1, CXCL1, GADD45A, PAICS, G0S2, TM9SF1, CYP27B1, RAP1BL, FBXW10, DHDDS, TRIM49D1, CERS3, BDKRB2, KLF16, PSMD2, MYO10,
CCDC85B, PROCR, BET1L, FLNC, DCN, MAGEA9, HARS1, CYCS, QTRT1, TNFRSF10D, EDEM1, PAQR8, DNAJC3, CTAGE4, LAMC2, EHD1, SGPP2, TMCC3, SPTLC1, IL1RN, ATP6V0C, ITGB1, PTRH2, SERPINB2, FKBP11,
PSG8, ILKAP, PTPRB, UBALD2, ZNF274, LRRC8A, PTGES2, EPAS1, SERTAD1, UNC93B1, CNIH1, TAP1, KBTBD8, MAP4K4, L2HGDH, PNMA2, ALOXE3, FUS, SRPX2, SELENOS, HERPUD1, CD274, SEMA4C, RPL27A, GFUS,
ABHD16A, ELP2, PACSIN3, PKP1, SOCS1, MESD, SMOX, CDH23, VCPIP1, DCT, BTRC, ZNF536, EIF5A2, SDF2L1, RCOR1, NUP58, PTPN12, NOLC1, WARS1, RASSF5, RAB31, MTPAP, HSPA9, SLC20A2, NRP2,
TSC22D1, SREBF2, DEDD2, CSNK2A3, ARHGEF2, KCNK1, RXYLT1, MAPKBP1, NET1, TMEM39A, AMOTL1, EHBP1L1, SCO1, RTKN, SEL1L, STOX2, MYO9B, EZR, VPS37B, ATP11A, DRAP1, SETSIP, S100A14, SCAMP4, CYP4F2,
LMTK2, GJB5, TNPO1, NOC2L, PLAUR, NPM1, PSMC3, CDCP1, UAP1, PRMT8, GDF15, RAD23A, TIMP1, MALL, TKT, ADAM8, COL17A1, DYNC1H1, PITPNC1, DLGAP4, NOL4L, ELF4, YKT6, INSL3, GP2,
GOLT1B, LIF, GPRC5A, TMEM40, UQCRC1, MET, ARL5B, DOCK4, UTP14A, DEFB105B, SOX4, TRIM49C, MAGEA1, ERLEC1, DEFB105A, OXSR1, TPBG, MFSD2A, HSPD1, IQGAP1, ISG20, HNRNPH1, PVR, MUC6, CREB5,
GART, DHX36, MAGEA11, MT1X, CXCL3, GRB7, ERP44, HIPK2, FBXW10B, EIF3B, AGPAT5, RAP2B, NIPA1, TMC6, SPINT2, PLXNA1, SDC2, ELK1, TM2D2, AP1G1, UBE2B, FUT1, TRIB3, CEACAM6, TMEM205,
CARS1, PKP2, P4HB, SLC22A6, PSMD8, PACC1, APMAP, CANT1, PTPRS, AMPD2, CXCL2, SBF1, LCE3E, TOMM20, ZPR1, CD164, SCG5, COQ6, GALE, RCC2, JMJD1C, GRIK1, LAMP1, SNIP1, HS6ST2,
SLC52A2, RGMB, CCT3, LRP8, RFC1, SRA1, BDH1, TOR1AIP1, GMEB2, LAD1, ITGA6, PIK3C3, AMPD3, ZNF428, NIPAL1, CHIC2, USO1, ITGB5, MMRN2, KMT2A, PLP2, PHF20L1, HRAS, DDX18, CXCL5,
SMTN, HNRNPCL2, MICAL2, ATP2B1, MYDGF, BCL2L1, GLS2, NR4A3, TM9SF4, KLHL29, GPR161, MDM4, GCNT1, YIPF6, KRT18, ILF3, SESN2, PPIF, GPR153, EIF3CL, MAGEA2, SHC1, TRAF4, ATP13A2, FGF22,
COPB1, LRRFIP1, IL33R, PURB, SPTBN5, NFYA, CLASP1, QSOX2, NRROS, TNFRSF10B, CEBPB, KDM5C, FUBP1, HAVCR2, WTAP, ARFGAP3, TSPAN4, ATP6V1C2, GNL1, FOXN2, SLC39A6, RAPH1, STK40, GNA15, BMAL2,
HIPK1, EMP1, KCNK7, TAGLN2, H3-3A, ADAM17, NOL6, MAP1LC3B2, PEA15, NAP1L1, LRRC8C, TPD52L2, LIPG, DHX37, THBD, WDFY2, REXO1, NFKBIB, CLSTN3, MRGPRX2, WDR36, SAT1, TNFAIP3, SPATS2L, DUSP10,
SYVN1, SGPP1, RAB11FIP5, DAD1, GFPT1, CTAGE1, LRRC27, MAGEA4, RRP9, SOWAHC, ATP1B3, JUP, CEACAM7, SLC33A1, SPRY4, NPC1, AMD1, HNRNPD, PITPNM1, PTEN, TVP23C-CDRT4, NMNAT2, TRIM49B, ZNF3, FGFR1,
SLC25A25, EIF5, TMED3, ST3GAL5, COCH, RASA2, FOXD4L5, NSUN2, MBD1, LRRC38, NIBAN1, MMP1, LEMD3, AKR1C2, BAK1, MPRIP, SYT7, SSR4, MFAP2, RPL22L1, MEAK7, PDCD11, LAT2, MMP10, CLN8,
PTHLH, CDK11B, PLOD2, HSPA13, PPP2R2D, PSEN1, SCAMP2, RNF149, CAPZB, MFGE8, FERMT1, MOSMO, CYP4F11, SCYL1, NDE1, PRDM16, CANX, F3, AUP1, SLC3A2, TAF1A, SRP72, JUN, RAPGEF3, UBC,
BCAP29, SPTLC2, EMC7, MPDU1, INHBA, EML4, SLC15A4, HNF1A, ABCG1, EPHA2, USP9Y, PDLIM4, RHCG, SDC1, CD55, KCTD10, HNRNPC, DCAF4, PRRC2C, INTS11, HPDL, ANGPTL4, POFUT1, RAB35, NIBAN2,
MANEAL, STAM, DDOST, S100A10, ASB1, PTPN1, KIAA0040, FBXW2, TVP23C, MYOD1, CYP4F12, SLC6A11, ACVR1B, RDH13, SAP30BP, REEP4, WASL, TVP23B, MMP16, CKAP4, ATAD3C, HTR7, UPF1, PJA1, TAF5L,
ST3GAL1, CHST1, ELOVL1, SDC4, PDCD6, DUSP6, EIF3D, EIF2B2, VSIG2, MED10, HES6, BRI3, KPNB1, TRAPPC3, ABCC3, PPP1CB, JUNB, C1QBP, RHOD, ESYT3, SLC16A7, IL20RB, CDH4, MCFD2, CASP4,
MXD1, EEF1A1, LRRC46, MDFI, IRF2BP2, OSBPL2, SLC25A37, SLC12A4, SDR16C5, SLC25A17, ARHGDIA, FXR2, MAGEA9B, HNRNPH3, TMEM184B, NECTIN2, SFXN3, ADAM10, ADPGK, ABCC1, RAN, MAPKAPK3, FSTL3, CTTN, PTP4A1,
ABCF2-H2BK1, SEC31A, HFM1, YRDC, MAPK12, LPAR2, PHLDA1, CBFB, DNAJC10, SLC31A1, EHD4, RPF2, AKR1C1, SLCO1A2, TRIM8, LPL, MAPK11, INO80C, CSNK2A1, SRSF7, CHPF, TAF15, ZNF880, GGT7, GSTO1,
PATE1, MMP9, SYNJ2, QPCT, APOB, FADS3, DCAF4L1, HR, IL23A, CCNY, PRMT1, FGFBP1, SMURF2, TJP1, TFRC, TAP2, NFKBIZ, EPHB2, TIPARP, QSOX1, MCHR1, ABCB8, OR1F2P, FXYD5, TMEM200A,
CORO2B, NOP56, ELK3, CCDC47, MBOAT2, CRAMP1, SERPINB8, SELENOI, TARS1, H3-5, KLHL15, FOXD4L3, PRMT5, FOXC2, WDR83, TNFRSF10C, UBE4A, TIPRL, NRBF2, RAB3B, TRA2B, PGM3, SEC61A1, CCT5, RNF19A,
ATP5MF, TINAGL1, GBA2, CDRT4, PSMD3, SLC19A2, LMAN1, KLF3, PPM1J, RNF123, PRDX4, KLKB1, HDLBP, SLC7A11, KDELR1, ETS1, PTGS2, RNPS1, RHOB, DDIT4, GRPEL1, HEY1, PCBP3, DBNDD2, PSG9,
RAB5IF, B3GNT5, ITGA3, PRPF38B, SLC35F6, LARP1B, ADORA2B, VDR, ARHGAP25, ADGRF4, RAB6D, LRAT, ST8SIA4, STC2, FKBP10, FLII, RGS12, ACY1, RTTN, HID1, DEFB124, CYP20A1, FRMD6, DIPK1B, TMPRSS5,
TUBA1C, AIFM2, PELO, LARP6, RCE1, PTGES, OXCT1, OCLN, LAMP3, PAQR5, ANTXR2, EIF4A1, PRDM1, SCAMP1, ATF6, ADRB2, TNFRSF10A, IL1A, ATG7, TMED9, SLC7A5, TXNDC11, EPS8L1, KCNJ15, MEIS3,
FGFRL1, PAPPA2, CPT1A, PLCXD1, COG3, R3HDM4, DNAJB9, CDC42EP2, TCOF1, UTP4, ARTN, MAP1LC3B, PIK3CD, HRH1, EGLN1, HSPBP1, MFAP3, KCTD7, NIP7, OAF, MAP2K3, GJB3, NFKB2, ST6GALNAC5, GTPBP4,
DDX3X, SFXN4, SPCS2, LMAN2, SURF4, OSBP2, WNT9A, FHL1, PSG1, CD82, STIP1, ANXA2, ERRFI1, TRIM64B, CD59, SEMA3B, ZFP36, ALG3, FKBP4, BSG, CCL20, SIGMAR1, STAMBPL1, CAPN15, SNX9,
CNOT3, PCGF3, DAB2, GOT1, PPFIA1, PRLR, GNAI3, ACKR5, SLC39A7, SEMA4B, PDLIM2, HIRA, STC1, PGK1, SF1, HLCS, FGG, M6PR, CMTM3, EIF3C, PLA2G4A, RAB6A, SLC25A32, ENTPD6, TIE1,
SLC38A2, ARPC5L, SPCS3, SART3, TSPAN5, LY6K, PPP1R10, GARRE1, ADIPOR2, NEDD4L, CLDN7, SRM, RBFOX2, XDH, SLC5A10, UBAP2L, PLEK2, EGR3, SRPRA, IL24, GUSB, WDR55, PHC2, CLDN4, NDRG1,
KDM6B, ALDH18A1, ZC3H7B, MAT2A, FICD, CILP2, MAGEA6, MACF1, RAP1B, PRELID1, RSL1D1, COQ2, TLR9, SPRR1B, ALOX15B, SERPINB5, ENPP7, PLEKHG3, RTN4, MMAB, DHRS7, FOS, HNRNPCL1, SMARCA4, ZNG1F,
PTPRF, CIAO2B, HM13, SLC37A2, TREML4, POU2F3, MAP7D1, ZNG1C, ZAN, NSMF, DPP9, LTBR, FGF2, SON, GSTP1, TRIM64, SSR2, ARPC5, SH3TC1, NOP14, SLC39A4, BDKRB1, PA2G4, PCDHA5, RPS11,
UBE2S, AREG, MED15, PELI1, FAM89B, SNTB2, CAPZA1, CERS2, P3H2, SLC30A1, EIF2S3, HSPA5, PFKFB3, EMP3, LONP1, UBXN6, GTF2IRD1, IPO7, TIMM50, MAGEA2B, SLC35E1, BNIP2, HNRNPM, DDX10, RPL37A,
EML2, PIGA, FTSJ3, TRMT1, HOMER3, IL4R, MYD88, TIMP3, DNAJB5, DKC1, HNRNPF, ACOT7, IL6ST, TMBIM1, DUSP16, TMEM242, ELOVL7, TMEM181, ZNF622, MEIS3P1, BPNT2, ULBP3, RUFY2, NEURL1, PSMD12,
DNAJC7, CCT2, DGKA, PDIA3, ARPC1B, SAFB, AAR2, WNT5A, BCL10, KIF5C, ANKRD11, ASNS, ADGRB3, USP36, TGFBR2, AGO2, KCTD5, ITGA2, FLRT3, IL36G, EIF2S3B, NIT1, DPM2, MIDN, EBNA1BP2,
MAFG, ABR, SMTNL1, DUSP5, PHC3, RER1, SLC29A2, ABTB1, OR1F1, PPP1R15A, SERPINE1, RPL29, ADGRE2, BANP, EIF3A, CDK11A, AFP, PDE4DIP, ATP6V0E1, SLC39A14, DNAJC5, CNIH4, LPGAT1, LCE3A, DUSP4,
CEACAM5, PLAU, KCTD11, MAPK6, ANXA2P2, SLC35A2, TNK2, IER3, PPARD, FFAR1, MTHFD2, TMEM185B, TWIST2, ACAA1, MSMO1, RABGEF1, HNRNPU, ETV5, ZNF561, ATAD3B, SLC52A1, SLC16A1, CA12, EGFR, IL36R,
SLC2A3, MRPS22, TOP1, SLC30A7, KRR1, TUFM, EIF2S1, USP22, ENTPD2, EREG, PWP2, PCMT1, HIVEP2, TAX1BP3, PPP1R18, FASTKD4, NFRKB, ALG1L2, CEP83, YIF1A, HNRNPK, MUL1, HNRNPAB, BUD23, CHST11,
MAGOH, HSPH1, MIB1, UBE2N, EDNRA, API5, MOB3C, TOB1, TXNDC5, FKBP14, ADGRE5, MAOA, MPHOSPH6, DUSP8, IGSF9B, BAX, WDR74, SPTB, DLC1, SLC2A14, MUC17, PPIB, ADAM15, EMD, GPR39,
POC1B, DHX33, ZNF593, TIMM17A, SMIM29, SULT1C2, ATP6V0B, XPO5, PES1, LARP4B, CHTOP, AXL, GAL, AFDN, COPG1, PSG6, TRIM51G, NUS1, MT3, ZFYVE9, RBCK1, IL10RA, SERPINB1, ERN1, ITGB4,
JMJD6, HK2, ADTRP, TMEM131L, BCAP31, SLC22A13, TXNDC15, CYTH4, PLEKHG5, TRIM64C, RPS6KA3, PPP4R1, IFNGR2, ZNG1A, PFKP, PCSK6, NFATC2IP, DBN1, LHFPL2, RPL23A, ARG2, PLEC, TUBB2A, SLC6A8, EBP,
SALL1, IRAK2, KDELR2, CNIH3, PTX3, UBE3C, RASSF1, SYNCRIP, FPGS, WDR26, SLC38A1, PLXNA2, PANX1, SRPRB, UBE2NL, OASL, CLDND1, CAB39, SETX, RBM28, MAST4, CSGALNACT2, MGAT1, MRPL28, CCDC59,
TRMT6, PSG3, SERINC2, FOXA2, KPNA2, SLC22A4, ZNF266, SLC35H1, ZYX, ATF4, DDX5, TP53I11, F11R, TCF3, DCAF4L2, NOVA2, TUBB4B, CCNA1, TFE3, KDM4B, CSNK1D, SCARF2, WDR1, TNFRSF19, PCSK7,
ZFR2, MED8, ITPRIP, PIM1, TTC19, AAMP, FOXD4L6, MAFB, PRDX1, RCAN1, GPATCH4, TMC7, TMX2, CSRNP1, OSTM1, DPPA4, CEACAM1, ITPR3, NIBAN3, KCNN4, VEGFA, NAMPT, NIPAL4, PDIA5, HMGA2,
LRRC59, PDGFRL, BMP6, PCDHGC3, SLC4A7, KCNG1, RRP12, OSTC, TLE3, PFDN2, RPS6KA2, JARID2, CLMP, CTAGE8, FAS, INSIG1, MAFF, LRPPRC, ARL6IP1, SLC6A15, SF3A2, KCTD15, ZEB1, MAP3K7, PTBP1,
TINF2, MFNG, CALM2, KCNIP2, PLEKHM1, EXT1, FGD6, KLK15, PNRC2, EVC2, RALGAPB, HDAC10, ATIC, ZNF562, MAN2A1, NLRP1, HP, EID1, RAC2, KCNK6, FOXQ1, SLC16A3, YIPF2, MYO1E, CCNL1,
EIF3E, MMP14, KRT6B, LDLR, FKRP, NDFIP2, PRSS22, NGB, SLC5A1, LEPROTL1, SPRY2, DCAF8, SQLE, BDNF, GTPBP2, S100A3, SBNO2, LAMA2, NUCLEOLIN, TFPI2, ERCC1, TRIM51, FGF19, CERS5, CAPN2,
ATP6AP2, ZKSCAN5, AJAP1, EIF1, TSPAN8, HPCAL1, IRAK1, UGCG, GDI1, SNRPB, DDX6, TRIM43B, HTRA2, GDF1, RREB1, KPNA4, LTBP4, RPN1, DIAPH1, CXXC1, TEX10, MRPS12, DGCR8, TAGLN3, UBE2K,
TXLNG, SRP54, SEC61G, ATP8B2, TGFA, PRSS8, MTF1, RCN1, ZNF696, CD79B, SEC61B, RNF4, GPD1, ITPK1, EPPK1, S100A16, ATF3, SACK1A, EGR2, CLPTM1L, HOMER1, PCOLCE2, TMED10, MEIS3P2, LRRC8B,
YWHAE, NOP16, TSC22D2, SSR1, DLST, AIMP1, FST, RPS10, RFT1, LRP10, PHKG2, BCR, DLG5, ZNG1B, CXCL6, SLC38A5, PCGF1, ID1, ITPKC, CITED4, CEMIP2, IPO5, TUBA4A, YOD1, SEC23B,
CAV2, OSBPL8, TBX3, PHB1, STK24, GPD2, ITGB3, LYPD1, NR3C1, GOLGA2, NRG1, PSG4, DCTD, NIFK, PORCN, STX1A, DUSP1, BMP2, PPP2R5B, NAV3, ZNRF1, TMEFF2, NGFR, RRBP1, GABPB2,
CMAS, EWSR1, IER2, CTSL, FMNL2, BCCIP, ABCF2, ABLIM2, SERINC3, FBLIM1, CD63, PTPRE, POLH, PHLDA2, MCL1, WRAP53, ASAP2, RASSF8, IL6, ITGA5, BCLAF1, ODC1, FGFR3, MFAP5, PTK2B,
PNN, DDX21, EEF1A1P5, OGDH, ARF1, AKR1C3, CLIC1, POU4F2, CDH1, LCE3D, RIOK3, HSD17B12, CIB1, SLC35G2, NT5E, IL13RA2, PRNP, F2RL1, PISD, NOC3L, PEMT, S100A2, PITPNB, ABCA12, MAPKAPK2,
FOXD4L4, TMCC1, CAMK2N1, TNPO2, MRGPRX3, HS3ST1, CHRM3, TOR1A, PMAIP1, CDSN, FOXD4, TUT7, BRD9, ANXA1, LAMA3, PKD1, CLDN18, TNFAIP8, FLNB, PTPN23, LONRF1, ERP29, ULBP2, POU4F1, RELA,
MST1R, SLC25A39, TNFRSF12A, KHSRP, IL1B, MAGEA10, POLG, BNIP3L, SFN, TNS4, PNPLA7, TAS1R1, UTP14C, MAB21L3, MATN1, SDHA, RAG1, SMIM8, MAP4, HEATR1, AEN, MYO5B, EIF4G1, STYK1, ICAM2,
JOSD1, FKBP2, PKP3, PSD4, ZFP36L2, TMOD1, LYPLA2, ELOVL4, GRIK5, TRIB1, LSM14B, KLF6, ZMYND8, FBXO31, IL11, GSN, LBR, TRIM49, STAB1, FOXO3, VCP, BCAM, BZW1, CD44, SLCO4A1,
SYNE3, NPM3, ECPAS, BCAS2, TMEM33, NLRP3, VAV2, TPTEP2-CSNK1E, CTAGE15, ABTB2, CLIP2, SERP1, LCE3C, PHF5A, TRIM77, NDC1, TRIM49D2, PCDH1, TRIM25, SLC22A15, SREK1IP1, IL6R, SHB, TRIM43, GPR107,
SAR1A, RNF13, PGAP4, UBIAD1, TPM4, ULBP1, MAP1S, ABCC4, AKR1C4, RNF31, SLC75A1, CALU, ALG1, SFT2D1, MIA2, TMED7-TICAM2, PSIP1, COLGALT1, HELZ2, GTPBP1, RTF2, PPP6R3, PACSIN1, CABP2, CLEC4A,
CST3, RASGEF1B, FAM120A, PSMA1, KRT6C, ZFP36L1, ATAD3A, SIPA1L2, ZC3H12A, GOSR1, IFNE, RAP1GAP2, SPTBN1, KARS1, PFDN6, DUSP14, NCLN, ATP6V0A1, CDC42BPG, TPRA1, ATP6V1G3, CDC42EP1, DUSP2, MKNK2, DDRGK1,
STK10, HPR, CALR, SLC12A9, ARPC4, VKORC1L1, KCNJ5, GOLGA3, TMED7, SYMPK, EFNB1, UBE2H, ALS2CL, HBEGF, PRKCD, EIF5A, YIPF5, DCBLD2, CCDC174, ATOSB, ZFAND2A, KLHL23, DAPP1, MTAP, MREG,
HSP90AB1, CD151, CEP170B, AFG3L2, ACOT9, TMED5, MCOLN2, SEC63, ACER3, DPM1, TM9SF3, CELF1, SRCAP, HPSE, TXNIP, SLC13A5, MAGEA8, DNAJC4, UNC5B, CLCN5, TPM3, NRIP1, ADD2, GMPPB, GINS2,
FOXD4L1, KRT7, NALF2, CAPRIN2, SLC9A1, PPP2R2A, LAMB3, ADAM19, MAP3K9, VEZT, AKAP12, PSG7, ZBTB43, RNF24, DDX27, TUBB, STT3A, MT2A, CTSV, TMEM165, SRRT, EEF1D, HYOU1, DSE, SIL1,
NCOR2, SET, PLK3, DDX52, CALM1, FZR1, SRSF3, SEC11C, CTAGE9, TMED4, RPL37AP8, PDIA6, TSPAN14, LHX4, MIDEAS, EGR1, SH3KBP1, TRPV3, UPP1, MPPED1, TIMM44, EFHD2, MAGEA3, MUC3B, TUBB3,
MALT1, TPCN1, ATP6V0A2, CYC1, ZNF598, SLIRP, ZBTB24, PNPLA2, EIF3F, SEC22B, MNT, DNAJB11, SLC36A1, EXOSC4, SLC39A13, RPS19, CD80, IER5, CTAGE6, HSP90AB3P, CD68, TADA3, NUDC, PFKFB4, SLC35C1,
PIGT, GLTP, COPA, ZNG1E, U2AF1, DERL1, FBXO45, SLC20A1, PPBP, HNRNPCL4, TGFB1, GJB2, GNL3, SYPL1, SSBP1

Gene list: PMC2263127-pone.0001816.s002.xls-Terms With Genes Ras Up Bild-Title
Study: PMC2263127
